BL4597 (DDX41)
Homo sapiens, Harmonizome dataset NURSA Protein Complexes

Set type: protein complex
Association: protein-protein complex associations by identification of protein in complex recovered using IP-MS
Measurement: protein complex by immuno-precipitation followed by mass spectrometry

Genes (31):
ACTB, BCAS2, CALML5, CLCF1, CSTA, DCD, DDB1, DDX39A, EEF1A1, EEF1G, FLNA, GTF2I, HSP90AA1, HSP90AB1, HSPA1A, HSPA1L, HSPA5, HSPA8, HSPB1, ITGB3, LMNA, MT2A, NPM1, NUCLEOLIN, PARP1,
PRPF19, PSMB8, RPL7, SHROOM3, TUBA1C, TUBB
